Organism: Homo sapiens
Source: miEAA, NPInter mature

microRNAs (1):
hsa-miR-106a-3p

microRNA set: RP11-169E6.4
